microRNA set: regulation of mast cell chemotaxis (GO:0060753)
Species: Mus musculus
Database: miEAA, GO Annotations indirect mature

microRNAs (15):
mmu-miR-339-5p mmu-miR-804 mmu-miR-290a-5p mmu-miR-706 mmu-miR-709 mmu-miR-3089-5p mmu-miR-298-5p mmu-miR-10b-5p mmu-miR-1199-5p mmu-miR-10a-5p mmu-miR-1195 mmu-miR-665-3p mmu-miR-5135 mmu-miR-151-5p mmu-miR-292a-5p
